Organism: Homo sapiens
Source: Harmonizome dataset DisGeNET Gene-Disease Associations
Set type: disease
Association: gene-disease associations curated from genetic association studies
Measurement: genetic association by data aggregation from genome-wide association and other genetic association studies

Genes (254):
RAB3A, LRP6, CTNNB1, CNTN6, PROC, AMD1, CACNA1F, UNC119, PLG, GRIA1, NMNAT1, USH2A, RAX2, ADAM9, SNX27, MSC, ELN, SNRPB, NUMB, GDNF, GNB1, PTK2B, PIK3CD, CACNA2D4, C9orf72,
PHEX, GDE1, SAR1B, SLC19A2, LAMC2, TLR4, ASNS, NTF3, SAR1A, CSF3, CCL28, NGF, STMN1, GPRC6A, AHSG, ADAMTS18, GAL3ST1, CASZ1, RAB28, ABCG2, RDH12, IL2RB, BDNF, CERKL, CCK,
CEP290, FES, ALOX12, EPO, CST3, LINGO1, PSIP1, TNFRSF1B, CHRM3, HSD11B1, NR2E3, PANK2, GUCA2A, AIPL1, TLCD3B, IGSF1, GIT1, PDE6H, AQP4, TAC1, HDAC3, NIPAL1, FZD4, WASF3, VPS13B,
SEMA4A, NCR3, PCARE, HLA-DRB1, DPYSL2, NLN, CRX, MRGPRX1, HCLS1, CRB1, TFPI, FN1, EIF4EBP1, MFSD8, CD200, TRPV1, KNG1, FXN, OXER1, EDA, NFE2L2, CDHR1, TULP1, SMS, NRG4,
NISCH, LGALS1, IL6, LPAR3, GUCY2D, SNURF, EYS, PIK3CA, ALMS1, ACTN3, S100B, STAT3, TCF3, CNGA1, AMIGO3, MAPK1, GUCA1B, FAM161A, GNAT2, MIF, PCYT1A, IGF1, CFAP418, CTSS, EPHB2,
GRM2, HLA-DPB1, CD200R1, PDC, TSPO, MT1B, IL1B, RIMS1, TTLL5, CYBB, SLC25A37, PTEN, MTTP, CEP78, PRPH, PIK3CG, GNGT2, H6PD, ALPG, MSTN, ABCA4, KCNV2, B2M, GPR151, ADAMTS3,
AHI1, CNGB3, HRH1, ARL3, RPGR, SMN1, NOS3, CCN2, SLC35A1, TULP2, LEF1, UCHL1, LCA5, IL7, CD38, HES5, LZTFL1, CD6, AIF1, MTHFR, PTPRC, MDK, MBP, ERG, RHO,
GRIA2, CEP250, TIMP3, CYP19A1, VEGFA, NGLY1, STMN2, CD69, MAP9, LYVE1, GAP43, DUSP19, POC1B, VCP, TNF, PIK3CB, MRGPRX4, CLTA, CRP, DRAM2, ATXN7, SPP1, PROM1, CTSL, OPN1MW,
TARDBP, POMC, GFAP, HMGB1, CUX1, KLF7, MICAL1, F2, RANGAP1, SMN2, ADAMTS4, CFAP410, SOX11, TLR2, TGFB1, ACTB, ATF6, IFT81, OPN1LW, RGMA, GUCA1A, CSF2, SOD1, NOS1, KHSRP,
CNGA3, ITGAD, PRPH2, CABP4, ELOVL4, SIGLEC7, EGF, CNTN3, SP4, IQGAP1, FGF1, AGTR1, PTPRF, PDE6C, FGF2, KCNQ5, MRGPRX3, LGR6, TST, PITPNM3, CNNM4, TREM1, IFNB1, SPATA7, GNB3,
STAT1, SNRPN, RPGRIP1, SOAT1

Gene set: Cone-Rod Dystrophy
A retinal degeneration that is an inherited progressive disease that causes deterioration of the cone and rod photoreceptor cells and often results in blindness. (Human Disease Ontology, DOID_0050572)
Link: https://www.disgenet.org/browser/0/1/0/C1423873
